GO term: calcium-dependent protein serine/threonine phosphatase regulator activity
Species: Macaca mulatta
Database: Gene Ontology annotations
Description: Binds to and modulates of the activity of the enzyme calcium-dependent protein serine/threonine phosphatase.
Identifier: GO:0008597
Parent terms: is a protein phosphatase regulator activity
Aspect: molecular function
Evidence codes: IBA biological aspect of ancestor

Genes annotated directly (3):
- RCAN3 (RCAN family member 3): enables, IBA
- RCAN1 (regulator of calcineurin 1): enables, IBA
- RCAN2 (regulator of calcineurin 2): enables, IBA
